Gene list: Cortical amygdalar area, posterior part, lateral zone
Species: Mus musculus (genes given as human orthologs)
Database: Harmonizome dataset Allen Brain Atlas Adult Mouse Brain Tissue Gene Expression Profiles
Set type: tissue
Association: gene-tissue associations by differential expression of gene across tissues
Measurement: gene expression by in situ hybridization

High expression (951):
OTULINL, SELE, PTBP3, ERC2, SF3A1, SMOC1, SWI5, ALKBH2, TRUB1, NEURL1, SDC3, GLCE, PPP2CA, PSMB5, RXRG, FNDC3A, SLC25A43, CUL1, CAMK2D, PAK3, HINFP, ILKAP, SAA1, MACC1, SIX1,
PSMA1, POGLUT2, SLC2A3, INTS13, RNF130, RAC1, GOLM2, HRAS, PRPF19, PEA15, MELK, FNDC7, SMPD4, CFAP20, KRT1, ACVR2A, NHSL1, EIF4G3, ATP6AP1, SPACA1, YIPF5, HPS1, SEC63, AP5M1, CLDN19,
MTCL3, SLC25A22, MARCKSL1, GRHL1, AFG3L2, SLITRK5, SERP2, RRP7A, XRCC6, PRKRIP1, RAB11FIP3, TCP1, ZBTB35, GTF2F2, CNOT1, OGFOD1, FBH1, SELENOT, MYBBP1A, MTFP1, SEPTIN6, SBSN, TXNDC9, TRMT5, POMK,
HBS1L, RASGEF1A, EIF2B2, TRIM24, FOXO1, GPRIN1, MEIG1, MDP1, DNAJB11, ANKS4B, MED30, PLCZ1, YLPM1, CSTPP1, CLSPN, SPMIP10, CNBP, LMO7, KDELR1, GSPT2, TRMT2A, FEM1A, RBM26, OTOL1, CRISP2,
ZDHHC6, STX12, GRXCR2, CNOT9, TRH, SLC25A26, MATK, OXTR, GPRC6A, TCEAL9, CENPN, ERGIC1, PPOX, RFC5, AP2A2, CHIC2, BOP1, SMPDL3B, HSD17B10, ERF, EPHA6, FILIP1, SSR3, SHTN1, TRPC4AP,
RPRM, CARM1, CMTM4, NUP43, CRIM1, CPD, KCNF1, C11orf58, FSCN1, CA8, VPS26B, PPP6R3, NOL11, CFAP119, SLCO2B1, PKIG, KYNU, PROZ, CHCHD6, BCL2L2, NKAIN2, SLC25A36, SOX8, ANGEL2, TMEM68,
PDCD4, TFPT, GJB2, CEP170B, TIA1, RGL1, AK5, THOC3, ASIC2, RAB27A, DLG5, GPS2, RNF25, CIMAP2, CENATAC, CELF3, ITGB8, RPS7, TAS1R2, MBD1, SUPT5H, CEP15, IFT122, YAP1, RCC1L,
NELL2, PXN, PGBDF, MRPS31, NUCKS1, LRRN2, KNG1, ARMC7, CCNY, SHMT1, KIF11, ST14, VASH1, PGM2L1, KRAS, EIF3B, CDH13, PEX3, AP3M2, B4GALT3, RPS6KB1, DPY30, RNPEPL1, TBPL1, POFUT4,
CPNE6, PJA2, KCNC4, PPP1R7, CCDC42, RNF121, NIPBL, RTN4RL1, FNBP4, PAQR3, EML6, SLC35G6, FAM241B, COPS8, FYCO1, ABHD14B, MACIR, TCF23, ABCA8, YPEL1, TRAFD1, ARGLU1, NDN, ARF4, SHMT2,
NT5DC2, TSR3, CCDC80, AZIN1, NOP16, PRKCZ, DRP2, PRR12, PLEKHF2, BCORL1, FUT2, CRISPLD1, PTPN1, SUGP2, GPRASP1, SLC16A14, GORASP1, ITPRID1, SORBS2, BCCIP, WDR13, E2F4, EMC3, ANKZF1, TNFSF4,
KBTBD7, MED29, SLC44A4, DUSP26, ABHD16B, ZBTB17, LYPD1, CMPK1, HINT2, FANCE, POLR2K, SLC44A3, SLC25A35, ERLEC1, TRIM25, RNF214, COL23A1, ULBP1, E2F2, HMG20A, NME8, ANKRD10, SSTR1, ATP6V0A2, COL4A1,
NCAM2, CDRT4, NFU1, PPP2R1A, AGTR1, CRTC2, CHMP2B, TSPAN7, COL7A1, TRAF1, CD2BP2, MTSS2, GABRB1, PRR3, EIF4EBP2, EFNA1, ZNF239, HLCS, DDX25, MCOLN2, MYO5B, SELENOK, SCN3B, LARS1, TM4SF4,
UNC5D, SYT13, VLDLR, EIF4G1, MARK3, CORO1A, DBN1, KIF23, FAM181B, KCTD4, ZNRF2, LSM12, DCTPP1, KLRG1, DMBT1, CCDC59, NCOA2, P2RY12, DHRS11, KLK12, NLGN2, PHYHIP, SLC25A23, ARSB, RFX3,
RHBDD1, LIMD2, AP2S1, ERLIN1, TRHR, SLC2A10, NLE1, ACTL6B, KCTD6, DACH1, SHPK, NMT2, MSX2, TMLHE, GABRA3, AUP1, C6orf141, PLSCR3, NUCB2, FGF13, CHL1, HNRNPD, PKM, GTF2E1, SLC30A3,
PKIA, APLN, ZFAND3, SMAD3, PTGER4, VIL1, IKZF3, UQCRC2, GNPAT, SLC4A10, GINS3, GDF9, SERTM1, PDSS1, NDUFAF3, SIN3B, CDK7, ABTB1, NUDCD3, PRPH, MPP2, EMC4, CDK9, TPRG1, PBX2,
ABCC6, HTR3A, PPM1J, METAP2, LRRC42, PLA2G15, FBXO45, GTF2F1, CYP8B1, PACSIN1, TSPOAP1, PCNX1, SWSAP1, DPCD, RCC1, GATB, PCDH17, STYK1, PRPH2, ATAD1, FOXJ3, TSPAN13, PDC, DBNDD2, ENTR1,
NR2F1, QSOX2, ANKS1B, CRIPT, AMIGO3, MYH11, WDR47, PXDN, SH3PXD2B, OLIG2, PRKAR1A, ZFP57, IL27, HNRNPUL2, PRKD2, ELK3, SGCE, CCDC169, CYP3A5, CPT1C, CLDN10, DHX30, HNF1B, RAPGEF4, SLC7A14,
INPP1, FTCD, SNX12, ANKRD46, RAD54L, CABIN1, LIME1, FBXO6, ARHGEF9, TRAPPC6B, CCDC137, KREMEN2, BMPR2, SLC15A1, PFKFB4, EDC4, DPM2, KIN, LY6H, AHSG, MRPS18C, KCNV2, TMOD2, HSF1, RNF2,
EPB42, B4GALT6, PLXND1, CCNE1, TMEM183A, CASKIN1, FHIP1A, HENMT1, FZD3, DCUN1D3, EIF2S1, FBXO16, AASDH, PTRH2, GCC2, PGBD5, NARS2, ALDH18A1, SLAIN1, CIAO3, PUM3, NAA16, ZWINT, PCSK2, EIPR1,
GMDS, RNF224, MPHOSPH6, GNG7, XPO7, ZGPAT, KRI1, TRPC7, SDCBP2, DUS1L, ARHGEF5, DNAJC10, TMEM218, PUS10, RBM41, PBLD, CROCC, SARAF, AIRE, IL25, LANCL2, EEFSEC, CHST1, NANP, CDH4,
ASH1L, STN1, ESPNL, RTN1, TMEM263, ARMC10, RALGPS2, TSGA10IP, CA4, MPDU1, COMMD3-BMI1, QTRT1, ABCG2, DERL1, STARD7, UXS1, CER1, FAM162A, NADK, TMEM38A, ACKR1, PDK1, PPM1G, PLPPR1, PAX9,
SSTR5, DBNL, FCSK, CD2AP, ADCY4, CWC27, TPP1, MYH3, ERN2, MACO1, WDR77, TNFAIP3, WSB2, PRR14, SLC36A3, SPINT1, B3GNT4, DPM1, PROC, NEURL4, BEX1, C4orf17, CBR4, C19orf25, SEPTIN5,
TMUB2, PDZRN4, YIPF4, RREB1, NXNL1, RBM10, CAMK2B, TTC4, N4BP2L1, CHST15, DDI2, LAT2, BRINP3, UNCX, CADPS2, STC2, XKR8, ANKLE2, TCEAL5, RIN1, SOX18, STIM1, MMRN1, SPATA2L, GALNT16,
ERCC3, HAUS8, SLC25A51, PADI6, LTK, WDR43, SERPINA6, SDCCAG8, UCMA, SH2B1, OR2T1, FIZ1, IL24, PARD6B, PQBP1, CNOT3, DKC1, ARPC3, NIFK, SEZ6L, SEC16A, RBKS, H2BC10, FBXL16, UNC13B,
RCOR1, DRC1, MVP, PSAP, PTX3, MET, EIF5A, SHCBP1L, ERICH1, TSPYL1, GTF2A2, CUL9, ATL1, SH3PXD2A, IRF4, CAPN9, PGBD1, WWP2, ZNF335, GSDMA, C1orf74, POC1A, USP10, CLEC11A, CCDC181,
LENEP, PHTF2, SIDT1, ADGRL2, KDM6B, EIF3G, C9orf85, SQOR, ADCY9, NECTIN1, TGM5, SPATA19, RBM34, DDX39A, HNRNPDL, PLXNC1, LILRA5, REEP6, PSMD3, KRT23, ZNF366, UNC119B, GAPVD1, NEDD8, ZXDC,
STAU2, SPHKAP, RHBDF2, NEGR1, LECT2, ZNF395, RNF167, MAPKAPK2, MRPL44, PDZD11, ZCCHC18, MARVELD3, SYT14, CMBL, TIMM17B, NUB1, IL1RAPL1, DIO3, USH1C, MDFIC, CCDC60, TOX3, CRY2, PPP1R2, ATP2B4,
SDHAF2, PSPH, PDXP, CEP72, HMOX2, ROR1, PRR15L, YBX1, BTBD9, FGD2, KLB, SLCO4A1, MIP, TRAM1, ZFP37, SF3B3, ZSWIM3, CENPT, CNGA2, BROX, GDF1, HEYL, OMD, R3HDM1, CSRNP2,
IL17B, DPPA2, C2CD5, PLPPR4, CDH16, TNPO3, CRP, LARP1, ERCC1, B3GALNT1, KCNE2, ZCCHC9, GTF3C1, BCL9L, TERF1, SYNE4, USP16, HAT1, ABCA3, ZKSCAN8, SPZ1, ANGPT2, NPBWR1, RPL31, TERB1,
SULT1C2, AREL1, BSN, PSMD10, ZNF593, CPLX4, CDK19, ECEL1, SLC67A1, USP24, TMEM9, GORAB, ACTR2, GJB5, UGP2, WIPF1, ELMO2, ITPRIPL1, GPR85, GRIPAP1, TEX38, LIM2, TEK, TLX1, MOAP1,
WNT1, PPP1R1B, LHX2, PPP4R3B, GNAT3, WNT8A, DHX34, XDH, LRRC57, STK32C, CNOT6L, CHIA, NUDT16L1, TSSK2, COMMD10, ICA1, ARHGDIA, CYP1A2, POLA2, IFT172, CXCR6, ZNF706, NAA40, SFXN2, MSH3,
CCL22, OLFML3, AP1S1, PHF23, HSD17B4, WNT9A, AEBP2, HPCAL4, LPL, NPEPPS, MEF2B, CETN3, RAB12, MTARC2, FBRS, ATG10, BAZ1B, ELOVL4, ADCY6, ZNF383, CRB1, CD247, ADGRB3, IL18BP, IFT52,
UCP2, ATP11B, KDM6A, PRKAB1, HLTF, INTS6L, NVL, DMWD, PALMD, SPTLC1, GINS4, CPA3, CNOT8, SLC26A2, BTG3, ACY1, GNAT2, TMEM140, PDE6A, PLEK2, CD28, REEP5, SLURP1, PRXL2C, ZFP92,
TMEM39B, SPATA32, GNB1L, AP1G2, ATP4A, CDHR1, SIKE1, ATP1A1, ARSA, UHRF2, ARF6, HMCES, TRIM27, PKHD1, PARP14, CLK4, B4GALNT3, RIOX2, FHL5, TRMT1, PECR, CRTC1, RTBDN, L2HGDH, BLTP2,
METRNL, EGLN2, SCGB3A2, TRIP13, PHF12, UBE2A, PLK5, AXL, FGF2, EIF2AK3, CXCL16, EIF3C, CRAMP1, CWC22, MRPL27, VPS4A, TWSG1, CEP55, SPPL3, TTC28, CFAP53, ATP6V0C, MAPRE1, DNAJC16, SYT17,
RGS7, TBC1D10B, MYT1L, MCEE, AJAP1, DUSP29, SLC1A5, CDO1, ARPC5, RIPOR3, HSPB7, MPG, SPIB, ZFAND5, SPNS2, FJX1, OSCP1, PRELID1, PLSCR4, ADGRG4, SLK, TBC1D32, MOV10, MTMR12, EVI2B,
MYO1H, BTK, HOXD1, AP3D1, RSPO3, BKGD, ECHDC2, PSD, PIP5K1B, SMURF2, DSC3, DDN, TRIM28, TMC3, EXT2, OSGEP, CRNKL1, RASAL1, CD84, PITX3, ELOA, MRPL52, DAB1, NRROS, TCEAL6,
MORN2, ELK1, ALDH6A1, UBIAD1, IGF2BP1, STOML2, SNU13, ZP2, DCTN2, SLC25A14, GCM2, CCNB3, TFAP2C, SLC52A2, NPY2R, GABBR1, L3MBTL3, PLPPR5, GMIP, IL21R, TIAL1, SCN5A, CYP2E1, PIGM, RPL11,
ARHGEF12

Low expression (638):
G6PD, CD109, RIIAD1, NMRAL1, GTPBP8, LPAR6, TPST2, NDUFAF8, SLC25A39, STIP1, CDR2L, HCN3, SHC1, PHLPP1, CYP2F1, PPP1R14A, FPR2, SNUPN, UQCR10, PRKCB, DOCK11, ERVFRD-1, NPC1, HCN2, TNNT1,
PAQR5, OAT, UGT8, H1-6, TSPAN17, MAP7D2, ANXA5, ARHGEF10L, PCDHGB3, C9orf72, SCN1A, SLU7, SLC16A1, OR10J5, CYP27A1, SPAST, ICAM1, MLPH, ADAMTSL3, TSC22D3, KIF13A, SOD3, CLVS1, PPIE, TCHP,
SUCLG1, PPARD, CNPPD1, PAX4, NFATC2, COL11A2, CLUH, CCDC120, RPRD1B, KIF5A, PCGF2, BPGM, KLC4, SNX19, CADPS, EIF4A2, DDRGK1, CLDN5, MVB12A, ALPI, ADSS1, NUDT18, SAMD10, TMEM250, SIRT2,
C9orf50, RNF112, GPX4, CEBPG, CLDN11, MCM8, NR1I2, FAF2, LOC101928991, DNAJC11, PNN, DYRK1B, HADHB, SCN4B, C1QL4, COPA, LRRC10B, MPPE1, LOC100507656, MIER1, SPAG16, CHCHD10, ENPP1, LRIG3, DOCK8,
HSPA4, TOM1L2, FNDC5, ZSCAN5B, LRRC8C, FBXW5, KIAA0513, KCNJ10, GPX2, INAVA, VEGFB, CPM, HIPK3, GRAMD2B, KBTBD12, SIX6, RHOA, VCL, TMEM169, PCYOX1L, IWS1, SOD1, HOXA10, OPALIN, DDIT3,
INPP5A, HSPG2, UBXN1, DCAF8, VWA8, PSAT1, SERPINA11, CPEB2, PCDHB11, CDC50A, PHGDH, GPATCH11, PLEKHG3, CHCHD3, DRC4, NIF3L1, NDRG1, NDUFAB1, ZDHHC9, RUFY2, GOLPH3, PTRH1, CD55, NAGS, RAC2,
STK24, IDH3B, MKRN3, TLCD3B, RASA4, SEPTIN4, DIP2B, FAM227A, OR8I2, PHACTR4, CLIC4, ST8SIA1, BSDC1, EDN1, FADS6, ZNF251, TTLL10, NFASC, HSP90B1, ECI1, CCM2, RGS5, CHML, CAPN5, GYG1,
COX5A, FGF18, PTX4, ZCCHC17, MAP1B, IDH3G, LLGL1, ESAM, GPR37L1, PI4K2A, PARP3, CLEC5A, SLC38A2, CLSTN2, BMF, MAP2K6, PNPLA6, DMAP1, PIEZO1, SBK3, MYO1A, ABCB9, NPHS1, HIVEP1, FBXO22,
TUBA3E, TREML1, BOK, ENPP2, RPS6KB2, TMEM41B, SYT15, SYDE1, PSTK, LYPLA1, DEPTOR, CCR10, COL1A2, HIP1R, GBGT1, DNAJC5B, HIPK2, CRBN, CTSV, LGI3, DSCC1, SIK3, KLHL9, GTSE1, EMB,
ALDH2, CHCHD7, CNTNAP2, FNBP1, KLHDC8A, PLS1, LGR6, RPS4Y1, EYA4, ATP5F1A, RALGDS, ZKSCAN2, SCRT1, ZMYND19, MOG, PLCB4, AZIN2, IK, CCR4, KIAA0930, NFIA, STXBP3, STK33, CCT7, TRIM72,
ZNF91, OSTF1, DENND5B, SRARP, RAD50, HAS3, FSD1, ZFP30, NUS1, DYDC1, CLDN22, KCNH2, ATP8B1, NDUFA10, WDCP, DESI1, MAP3K4, EOGT, SLC25A42, CLEC14A, ASTE1, SC5D, HJURP, ZNF385A, AWAT2,
TPRKB, RAB33A, HERPUD1, RBMS1, CIZ1, GPANK1, CCP110, ABCA7, CA2, SLC12A2, MAST2, BRDT, LRIF1, SNX9, ARHGAP5, DNAH7, PCDH10, SYNPO2L, CAPN2, ARFGEF2, LPAR1, FAM170A, ANTKMT, ATG4A, CHODL,
PEX13, GATM, TIMM10, CCL1, NR1H2, CDH5, NEIL1, SLC6A13, TRIM66, NDUFB5, SLC35E2B, ZBTB45, FBXO33, COPS5, FAN1, TCIRG1, POU4F2, CCDC61, MAG, FYB1, GP2, ACTR1A, MAP1A, OPTC, RUSC1,
TTYH2, CFAP300, TUBB1, TRAP1, PALS2, PCDHB8, GLRX, TRIM36, PSMB9, SGK1, METTL26, OR4N5, LHFPL6, PROM1, NFATC3, PSMA8, NALCN, PSMD7, NOD1, ZFP90, GSN, STARD5, PDE1C, DRG1, SLC25A13,
RDH14, IDH2, MRPS11, PSMC6, ASPA, PLBD2, PCDHB15, CSF1, URGCP, DDX51, GHITM, FAM184A, ERBB3, SNX14, PLEKHH1, CST6, PTCHD1, FOXRED2, NOXA1, TPGS1, ABCF2, SF3B2, ITPK1, MEN1, ZAN,
ARID4B, UNC5B, RAB44, TIRAP, CA14, TRIP6, FOXJ1, ALDOA, KLK6, MROH1, GXYLT1, POM121L2, GBF1, LRRC24, TNXB, HFM1, ERGIC2, NLRP3, IL6ST, OR4K5, ONECUT1, SEPTIN7, RABAC1, CLASP2, NR0B2,
DTWD2, PCDHB3, ERMARD, RINL, TOP3A, ACSS2, FHOD3, ATP5F1C, SERINC3, USP35, N4BP3, EIF2S2, CSRP1, SORBS3, CAVIN1, MOV10L1, TSPAN2, CNTN2, PARPBP, GOLIM4, UROD, VIM, FMO3, HCFC1R1, PTGER1,
NDUFB8, NBEAL2, SYT3, ACSL3, CMC1, ANKRD44, TUT1, TMT1A, EPHB1, SPESP1, SPOP, ATP1B3, MOCS2, DAP, TSTD2, ANKRD34B, PSEN2, RPP30, TAGLN3, CNN3, TNS1, TPI1, EVI2A, SIT1, PTAFR,
BAZ2B, DENND6A, WRAP73, SGCZ, ITGB1, FBXO3, KCNC2, LYNX1, FAM78B, OR52B4, SNAPIN, PLEKHD1, ARHGAP21, KRT31, MAP7D1, CENPO, TSPAN3, TEX35, DCTN1, MBP, GRIN1, PMP22, GPR183, DCP1B, TMEM81,
AGBL2, SLC20A2, ZRANB1, PLAU, OR52L1, H4C16, FN1, SLC9B2, TANGO6, TNRC6A, GFER, EDIL3, RYK, RASAL3, CLTA, VEGFD, RBM48, GTF2B, ADISSP, DRC11, ARHGAP35, SDAD1, NT5C1A, QDPR, MAST4,
DDR1, MRPS15, TMTC4, CPNE3, ZNF385B, SYTL2, CDH20, ISCU, CLEC4D, SAMD3, PDCL, NUP54, CERS2, CDK5, RPSA, EIF3E, OR6K2, MSANTD3, TPH1, CFAP100, BCL6B, TMEM126B, TMEM132C, NTRK2, ODAM,
SZRD1, MRPS9, GRHL2, SLC18A2, AGTRAP, SOX15, COX6A1, KIAA2013, CENPF, PPTC7, TMEM33, ABCA4, LETM2, MRPL19, FAM114A2, GTF2IRD1, RPL15, PRDX1, PLP1, DMAC2L, COX7B, CACNA2D2, DPYSL2, ELOVL5, HS6ST3,
MOBP, PRMT3, FTO, CRYBA2, GPR107, ZNF449, PPP1R10, GAB1, IFNGR1, TMPRSS3, MKNK1, HADHA, EXOG, TPRA1, CKAP5, ATOSB, SLC35A5, HJV, CFH, CTNS, CRYAB, HAPLN4, KL, CXXC4, USP6NL,
DCDC2, OCIAD1, LOC390937, OLFM4, CLDN12, HEATR5B, ARRDC5, TMEM89, TOP1, SP8, MCAM, NOC2L, MSI1, VWF, NIPAL4, IFNLR1, ZNF688, LSM1, LMO4, ARFGEF3, DAAM1, RRP1B, TMEM65, ADPRM, COPS9,
ZFYVE1, JRKL, CORO6, GZMH, OTX1, PAQR8, ATG3, TSG101, MIER3, C4orf36, LPIN1, KCNA2, MAGEA10, YES1, ADPRH, WNK1, SAMD4A, GALNTL5, SLC27A4, FST, OMP, ADAMTS6, PDCD6IP, LNPEP, FGFR2,
SLAIN2, TXNDC16, UCKL1, IARS2, TRMU, RLIM, SLC45A1, CTNNBIP1, MISO1, NUP98, F11, PEX16, HSPE1
